positive regulation of growth rate (GO:0040010)
Caenorhabditis elegans, WormEnrichr library GO Biological Process 2018

Set type: genes annotated to a Gene Ontology biological process

Genes (24):
mboa-6, lon-1, tax-6, mcd-1, grk-2, unc-104, cng-3, rad-8, swsn-1, hpl-1, ncr-1, trr-1, nhx-2, arr-1, tax-4, kin-29, pept-1, clk-1, mca-3, peb-1, hpl-2, hlh-14, rbd-1, dab-1
